neuronal ceroid lipofuscinosis 11
Rattus norvegicus, Alliance of Genome Resources disease annotations

A neuronal ceroid lipofuscinosis that is characterized by autosomal recessive inheritance with rapidly progressive visual loss due to retinal dystrophy, seizures, cerebellar ataxia, and cerebellar atrophy and has material basis in homozygous mutation in the GRN gene on chromosome 17q.

Identifier: DOID:0110732
Synonyms: CLN11
Parent terms: is a autosomal recessive disease; is a neuronal ceroid lipofuscinosis
Evidence codes: IEA electronic annotation

Associated genes (1):
- Grn (granulin precursor): implicated via orthology, IEA based on GRN (Hsa)
